# galactose transmembrane transport

Organism: Arabidopsis thaliana
Source: Gene Ontology annotations
Aspect: biological process
Evidence codes: IEA electronic annotation

The process in which galactose is transported across a lipid bilayer, from one side of a membrane to the other. D-galactose is widely distributed in combined form in plants, animals and microorganisms as a constituent of oligo- and polysaccharides; it also occurs in galactolipids and as its glucoside in lactose and melibiose.

Genes annotated directly (3):
- AT3G19940 (Major facilitator superfamily protein): involved in, IEA
- STP14 (sugar transporter 14): involved in, IEA
- PMT5 (polyol/monosaccharide transporter 5): involved in, IEA

Identifier: GO:0015757
Parent terms: is a hexose transmembrane transport
